ZNF362 (zinc finger protein 362)
Homo sapiens, GTRD 20.06

Method: at least one ChIP-seq meta-cluster of the factor in the promoter, -1000 to +100 bp from the transcription start site

Bound genes (716):
KIF14, AC015818.2, BCL6, RUFY2, HNRNPLL, ABI1, ENSG00000272916, RABGEF1, AL606468.1, PCBP1-AS1, ATF1, CCDC138, RBMS2, ENSG00000271443, WDR26, AC121338.2, STRN4, ODF2L, CTB-30L5.1, MFN1, COQ3, RPP38-DT, RMND1, CLASP1, RAB26,
SSR3, SPA17, ENSG00000277444, GART, EIF1AD, AP000347.2, FARS2, SLC33A1, ACTR1B, FANK1-AS1, ELMO2, CCNI, TMC5, ENSG00000224680, ISLR2, RGPD8, TMEM248, TATDN3, KDM2B, RWDD2B, ENSG00000215483, AC010422.2, APOLD1, ATP6V1E2, NIFK-AS1,
VTRNA1-1, AGBL2, URI1, CAST, AKNAD1, SLC36A4, SRFBP1, ACP6, MYCBP2-AS1, DCTN6, RBPJ, PPP5C, CREBBP, FAM133B, GTF2I, MSANTD3, NPAS1, MTO1, ENSG00000267334, CHMP6, HNRNPL, FLJ46284, ENSG00000279329, FKRP, PIH1D1,
TBC1D25, HARBI1, DELEC1, IMPG1, CCN2, PLA2G4C, PCBP1, MED28, H4C3, AC079414.3, AC020765.2, CLN3, YKT6, SPINT1-AS1, MTPAP, OTUD5, XRCC5, RPS9, ATG4C, SAPCD2, JADE2, TIAM2, ABCG5, NAA25, DNASE1,
AC105020.2, ENSG00000267321, POLR3A, DAZAP2, ENSG00000204709, ENSG00000279126, H2AC10P, ZNF417, TNRC6A, AHSA1, BMS1P4, ST8SIA5, FZD9, ENSG00000186854, ABI3BP, PF4, VAMP8, MACROH2A1, Metazoa_SRP, NRBP1, RPL39L, ERCC1, BCAR3, HINT2, SYNM,
CTC1, CORO1B, KLC4, MYO1E, CNN1, HNRNPA1L2, EBI3, ENSG00000251301, AJ003147.2, MYNN, RBM10, GYS1, ANAPC16, EN1, PCYOX1, AKT3, CANT1, AC005625.1, ENSG00000247049, MAP3K10, MCUB, CPSF2, GDF5, SLC8B1, MAFTRR,
BRD8, MARCHF2, MIDEAS, SAT1, COLGALT2, ENSG00000235586, SLC9A1, MLLT10, DALRD3, NFKBID, SLC20A2, VHLL, HOXA11-AS, LOC124901526, NDUFB11, PAIP2B, TRAV39, SPRY1, CCT5, SGSM3, CRLF3, ENSG00000268186, DNAJC7, USP18, ENSG00000255220,
NAB1, ERI2, ENSG00000226510, EEF2, TGFBRAP1, ENSG00000269476, NMB, TRAPPC6B, BCL11A, AMBN, MAP4K1, NSD2, ZMYND10, SLC25A46, WWP1, SLC17A5, RPLP0, SYTL2, CDC23, LOC124903372, DLG1, VASP, MORF4L2, ENSG00000163156, ENSG00000257847,
HDAC8, EFHC1, MIR4768, SLC12A2-DT, ZBTB6, SNHG16, SEMA3A, AC008687.2, ENSG00000272384, TOR1B, BANF1, ENSG00000279289, ENSG00000266188, GUSB, RCC2, ZNF184, TTI2, SIN3A, ENSG00000267581, SNORD13, CTH, ARPC3, ENSG00000279257, SULT2B1, ATOX1,
MED6, TENM2, GNAI2, PHLDB3, NKX2-5, TFCP2, RN7SL535P, ZEB2, ZNF334, AL138831.1, ATG12, ENSG00000258072, RENBP, DNMT1, ENSG00000279808, AC125611.3, CREBL2, AC103702.1, NDST2, OSBPL11, GLYATL1, BCL11B, AL596094.1, ZMAT1, ACVR2A,
BPNT1, H3C8, UBE2T, CREM, ENSG00000186448, SCN3A, ZNF521, BLOC1S5-TXNDC5, AC044849.1, GSTCD, CACNB2, PSG11, KATNAL1, UBE2D4, DCUN1D3, ARID5A, REPIN1, TENT2, NFAT5, MIR5696, ATP1B1, PLBD2, AGPAT4, C17orf100, TOMM40L,
MAPK6, ZNF28, TXN2, TBC1D5, WDR19, CCM2, MAF, ANP32E, AP2M1, PARP2, ZBTB35, NUDCD3, MIR4748, TLR5, LYRM1, AP001372.1, RACGAP1, SSU72, LOC154449, PMM1, GMFB, DRAM1, RN7SL619P, RBM39, ERAP1,
CALM2, CCT6P3, MIS18A, SRP72, USP6NL-AS1, FBXO16, AC026803.1, ENSG00000233860, PNO1, AP2S1, LTAP1, TYK2, RBM5, FAM186A, COL5A1, PDIA6, ERI1, RNF103, FANK1, TIMM9, ENSG00000256742, ZBTB22, TACSTD2, CELF4, SUB1,
HOXB4, ARHGAP45, FBN1, STIP1, RHOBTB3, ADAR, EXOSC8, SAR1A, IL6, MZF1, RAD51B, CYP20A1, MSANTD4, TMEM74B, LYRM4, PCNX2, ANKFY1, BLOC1S5, CREB5, NDE1, RNA5SP21, ATG13, ICA1L, IDH3A, USP54,
ENSG00000250472, CTDSPL, ENSG00000228624, NDUFA6-DT, HOXD11, GDI2, CXorf66, CRTC2, ENSG00000259084, DPYSL3, OCEL1, BLVRB, SARAF, IGF2BP1, IMPA2, STAR, PSMB4, BRPF3, PSMB2, ENSG00000238132, CAV2, METTL16, TCF4, SIRT7, ENSG00000261832,
DHX29, ENSG00000269014, POLD3, MPP2, DCPH1, ZMIZ2, TIPE2, FUZ, AC068987.1, FBN1-DT, ENSG00000228663, TMED7, ALG10, ENSG00000278009, ANKRD28, ING3, EEIG2, NCAPH, NICN1, DCAF1, LCA5, SAFB2, LRWD1, ELF1, ATPSCKMT,
ENSG00000251508, GLO1, THG1L, ENSG00000183674, SGF29, MYO19, RPS20, TGIF1, C6orf52, PPFIA1, AKT2, NRAV, PRDM16, SV2B, STAG3L3, SLC29A2, CDC42BPA, ALG5, ELOC, NTNG1, ITGA5, NLGN1, ENSG00000274269, AC245052.1, MAFF,
LPIN1, RABL6, PATL1, UNKL, SLC2A5, NPTN, S1PR1, LOC124902860, LIPT2-AS1, TTLL5, RNU6-879P, ZZZ3, PFAS, AC117490.2, UTRN, MEF2C-AS2, SYNGR2, LINC00173, HOXB3, MAP3K7CL, SIAE, DKKL1, DDX27, SNAP23, TSTD1,
ZNF280D, ALKBH4, MCL1, PLPP3, MTREX, NCAM1-AS2, JPT1, ENSG00000279488, DROSHA, ENSG00000273537, MYBL2, SYNRG, REV1, ENSG00000280276, UQCC1, CEACAM19, AC068831.6, JMJD4, APLP2, POLRMT, AC105137.2, DST, TFF3, PPP1R13L, UCK2,
MKI67, ENSG00000283189, ZNF397, CAND1, NT5M, BABAM1, AC007014.1, NR4A2, MIR4634, SF3B3, ENSG00000280160, ENSG00000244627, GUSBP11, EMC3, LINC01844, CS, DENND3, CLASP2, AC123768.2, PIK3IP1, SSBP1, RAD1, HSPA2, TINF2, APOBEC3D,
MED18, ZYX, AFG1L, ENSG00000223508, MIR615, ME2, ODF4, PPP2R1A, ASB5, AC118755.1, ENSG00000237945, AL392046.1, IFI44L, TRIM27, BARHL1, HLA-F, PTPRR, ZEB2-AS1, ENSG00000227370, RHNO1, ENSG00000270149, CDK17, STARD7, E2F2, TFAP4,
AC005086.2, DBR1, ERG28, VKORC1, RCAN1, MTRFR, RNF149, SPRY4, SLU7, ENSG00000235559, JAKMIP2, UQCC4, ANKRD39, ENSG00000228510, SUPT5H, SYT12, FKBPL, HPSE2, CALD1, STIL, ZNF536, AL008582.1, CALR, GPLD1, SLC9A3P3,
ENSG00000279699, TRMT10B, ENSG00000260404, ENSG00000231154, IRAK1, SRRM1, ENSG00000279048, ST13, ENSG00000250770, NOP58, MAP3K13, ZNF506, EFR3B, PRR15, FAM13B, TMEM161B, ZNF596, XPNPEP3, CRYZL1, LHX1, NDUFA10, H2BC10, AL390066.1, C2orf92, CYP2D6,
TMED7-TICAM2, ENSG00000225938, CSNK1G3, MAX-AS1, HS6ST1, AFF4-DT, RNU2-39P, SLC12A2, TEAD2, AC002398.1, C20orf96, GM2A, LHX1-DT, TRIB3, ANKRD23, MDH1, SKIDA1, ARLN, IL13RA1, ENSG00000278953, GLUD1P3, ENSG00000257345, FLVCR1, SPRED2, LINC00680,
KLK8, CISD2, HOOK2, ENSG00000267147, AC115102.1, YOD1, TCF3, PAGR1, Y_RNA, LNC-LBCS, TPRA1, AC118344.1, RHOQ, DBNDD1, STAG2, RPL32P26, ENSG00000249776, ENSG00000251670, GLYATL1-AS1, ATIC, IRGC, SEMA6A, STAT6, RN7SL183P, VPS33B,
VDAC3, CDC42SE2, ZNF106, RNU6-1337P, CDKN3, PNKP, AC105450.1, ZNF638, WDR43, ZNF689, BRAT1, AKAP11, ZNF367, ENSG00000260565, ADAM19, ZNF114, TRIM11, EHBP1, BICRA, DMAC2L, GMNC, MSX2, ENSG00000237331, NSL1, RGL3,
GPR85, ENSG00000227758, PXN-AS1, PLEKHO1, LOC124904542, ENSG00000283352, BNIP5, CUX2, MIGA1, ENSG00000279937, MOGS, AC012615.5, GMPR, C2-AS1, FAXDC2, EFHD1, WEE2-AS1, CREB1, ENSG00000226965, WASHC2A, USP33, PFKFB2, SF1, JADE1, SLC9A7P1,
PCAT19, TNS2-AS1, KRT19, ANKRD31, VHL, MIR99AHG, KLHDC10, IGF2BP3, ENSG00000206120, TCF12, PRKRIP1, WDPCP, AL139288.1, CLIP1, FAM167A, ENSG00000254929, CSNK1A1, RNU6-930P, OSBPL1A, RPL21P122, MIR6798, ADGRL1, ENSG00000264538, ZIC2, TRIR,
MIR548AA2, BARHL2, KDM4A, SCN1A, ENSG00000267986, BTRC, MIR5588, SRSF11, SPOP, SQSTM1, TIMM44, FAM21EP, AC090236.2, CACNA1A, AC004908.2, DIP2C
